Transcription factor: ph-p (polyhomeotic proximal)
Organism: Drosophila melanogaster
Source: TFLink, small- and large-scale evidence

Targets (1452):
Tep4, CG14830-RA, gpp, Stt3A, PIG-K, CG32264-RE, Der-1, shep, CG5704, CG2909, rols, CG11069, CG13995, B-H2, CG15269-RA, Dp1, CG12581, dati, acj6, CG13300, Glyp, slp2, Aplip1, melt, Cam,
bowl, pnr, milt, ci, CG15046-RA, tou, trh, dally, Plc21C, Eip63E, CG12017, TP53INP, CG5707, Hsc70-3, Awh, CG14853, CG11145, Cyp18a1, Lmpt, knk, nAChRalpha1, Pkn, Timp, ds, CG15046,
gem, CG31522-RD, insc, qsm, 18w-RA, mwh, CG12896, rib, dpr1, CG6006, Mco1, mGluR, Rgk1, aop, mei-W68, AlstR-RB, CG33555-RA, CG4826, lgs, blot-RC, CG14669-RA, CG32813-RD, CG14047-RF, Hsp70Aa, brp,
CG31038, GstD9, Ak3, CG9016, CG34228, sob, RhoGAP18B, Bcat, tlk-RC, GLS, CG6656, Gdap2, CG11498, Scsalpha2, CG14185, CG46301, eyg-RA, tacc-RA, Prps, CG7884, cu, grim, CG14450, unc-5, Drat,
CG43736, GEFmeso, Vsx1, CG31808-RC, CG14434, al, Ten-m, CG10660, CG1998, CG13895, Shrm, sesB, CG44774, east-RB, CG2991, CG46385, mamo-RC, Tg, CG46244, Vti1b, D19B, whd, CG4328, Raf, CG34033,
fray, Dbx, Pfrx, exex, blot-RB, CG6785, grp, Sod3, eEF1alpha1, Pcyt1, brk, Lim1, CG13907, atos, rau, ems, Ugt302K1, Targ1, ChT, CG9416, PolE1, CG8192, CG3842, tkv-RA, miple2,
CG15771, upd1, Tl, ATP8A, nahoda, CG33256-RA, siz, in, AstA-R1, CG6044, Gli, CG33453, CG2258, wech, SK, CG10089, Blimp-1, wapl, Parg, CG17090-RA, kek6, caps, Liprin-gamma, MED15, CG17544,
CG31140-RC, otk, px-RC, rpr, spz, pdgy, MEP-1, CG31141, Mob2, wwk, CG14830, 4E-T, mRpL43, dbr, Aprt, ssp3, boi-RD, bsh, myo, ctrip, fbp, CG9815, moody, CG5973, HLH3B,
Tollo, tei, Hex-A, CG7966, sdt, CG14257, CG2246, pip, Sox102F, bs, CG31999, IP3K1-RA, Pde6, sty, metro, fog, CG34339-RB, Atg5, CG34310, fj, orion, Moca-cyp, sens-2, CG13168-RB, dap,
CG8420, mei-P26, nAChRalpha2, CG43366, Inx3, Rho1, Mmp2, Pif1A, CG12828-RA, CG14253, bi, TfAP-2, CG14995-RC, CG10543, CG4496, CG3862, CG42258, bru3, CG14223, Alh-RI, capu, Pvf2, galectin, Treh, mtgo,
fd96Cb, so, Rtnl1, Dgp-1, glec, Egfr, fs(1)h, Ugt302C1, CG4733, CG5541, Pur-alpha, CG10249-RJ, apt-RB, Bx, RpL7A, CG8004, Acbp1, CG42502, comm2, Tmhs, TER94, dsf, Pif1B, lolal, Crk,
CG6854, Doc2, CG18599, pk, Mkp3, Ptp61F, glob1, luna, CG31221, hbn, Ptp36E, Eip75B, prtp, ken, Scr, flz, CG11071-RA, CG3919, CG32016-RC, PKD, Arf4, CG17667-RB, CG11873-RA, Best1, ap,
wg, Fkbp14, CG6424, CG16717, CG31763-RA, Msr-110-RC, HGTX, Atpalpha, Gad1, CG7530, toc, mas, ara, drk, Ntan1, CG14755-RA, psq, Mef2, Dh44-R2, CG9806, tkv, Dgk, mid, Trf4-1, tio,
Hipk, fd102C, Reg-5, vnd, Gsc, elav, Ctps, Cyp9c1, ato, wrd, olf413, CG13954, mub, CG8036, CG14304-RB, Pka-R2, CG34398-RA, NfI, puc, ct, Tpr2, CG12214-RB, Ip6k, l(1)G0469, CG10211,
Galphao, CG11352-RD, CG9547, GstZ2, CG2865, Tet, MFS14, Best2, CG33484-RA, Rgl, CG42524, Mgstl, CG33120, cic, NTPase, RhoGEF64C, sbb, CG42245-RA, L, tfc, CG9399, Ptp99A, ss, Rbbp5, cwo,
pnt, HmgD, lbm, Setd3, CG43102, CG18265, Ald1, fz4, wbl, ome, zfh2, hppy, CG42663, Gfat1, CG14450-RA, CG14669, Poxn, CG31998-RA, CG31140, CG12112, Fer1, Octbeta2R, pod1, Dscam1, LpR1,
Tsp42Ej, Ca-beta, CG2747, sdk, Tom, CG31729, l(3)82Fd-RQ, ND-ASHI, CG33474-RA, ft, CG42388-RF, Pdk1, Rbp6, ac, CG13004, sdt-RB, Lsd-2, CG18507-RB, CG13506, Cnx14D, CG9331, srp, aos, Gyc76C, elB,
salr, Hsp70Ba, blot, CHES-1-like, CG6040, dp-RC, Ugt302E1, jdp, CG6126, Ser, Wsck, Brca2, Glut4EF, Taf3, Or88a, tmod-RA, trbl, tacc-RE, CG12128-RA, dlg1, bou, Tsp74F, CG17211-RA, mago, Cln7,
toc-RF, CG34417, beat-VII, disco-r, alpha-Est10, geko, Pde8, MFS10, CG11093-RA, eve, CG46306, CG12224-RA, Alhambra, CG4286, gcm, GstE12, CG31287, Nt5b, D, msi-RB, kis, trn, dsx, hdly, CG12814,
br, OtopLc, ktub, klu, Hers, Eip78C, CG9503, Cyp6a14, Snoo-RD, CG43850, sr, Fer2LCH, Hr38, Ddr, CG42327, CG42272, CG10019, CG32549-RA, CG9095, BcDNA.GH05095, CHES-1-like-RB, Gfat2, Dad, btd, hbs-RB,
D19A, CG10936, CG9577, JhI-21, Gbs-76A, CG6287, grn, CG34164, CG13004-RA, CG32512, lab, CG7381, Nna1, CG14441, CG7582, CG11883, CG30183, ec, CG5455, sima, cana, chinmo, KP78b, Sp7, sv,
Cad96Cb, CG4297, Sema1b, CG17646-RA, dpr5, ckd, pio, Lar, SNF4Agamma, Prx6c, pkaap, CG9932, Imp, CG43293, how, Men, Cht2, CG44838, ImpL2, Nplp1, CG1648, Nadk1a, for, CG6163, Hsp70Ab,
nrv2, mab-21, Gpo1, tsh, Tep2, GstS1, Act5C, CG43658, nrv1, fas-RA, Fer1HCH-RB, Toll-9, CG4374, Cyp301a1, px, Mrp4, BcDNA.GH05582, Rx, pic, CG1677, tud, pb, mirr, Ptr, mrj,
CG17754, CG13676, Prp16, PP2A-B'-RC, ttk, CadN, Spn42De, CG4115, l(3)82Fd-RJ, CG46309, Cyp6a17, Hel25E, CG1806, dpr18, Ace, Ubqn, CG31810, CG16970-RA, upd2, brp-RF, dan, Ubx, smal, Sxl, mtTFB1,
fng, bru-2-RE, Hmx, RpS3A, SLC5A11, apt, Ubi-p5E, CG13954-RB, exp, CG34347, Lac, RpL7-like, CG34346-RD, CenG1A, l(3)82Fd-RG, bnl, grnd, CG10512-RA, CG13739, out, Acsl-RA, Pfrx-RA, spz6, tal-3A, Gp150,
Pdp1, lin-52, Zip89B, Amun, Msp300, Doc1, msi, bru2, jar, CG8173, Alh, dac, esn, vn, Sox21b, CG2059, Actbeta, CG33474, hts, anne, Gpdh1, tj, w, Lam, vg,
stg, Tret1-1, sktl, CstF64, CG16956, CG30492, Pde11, yem, Six4, CG7368, PyK, CG42663-RB, Samuel, ckn, CG10283, dpp, plum, CG15861, east, CG32717-RA, CG32043-RC, ph-p, Ccdc56, trol, AdamTS-A,
kal-1-RA, magu, TepIV-RA, CG30105, CG42322-RF, dpn, ago, eyg, nab, sgg, Myc, pes, corto, step, CG17834, cindr, Ets96B, pwn-RA, Jupiter, Mp, CG12828, M7BP, PAN3, E(spl)m2-BFM, CG6231,
ush, CASK, CG1907, chrb, Acsl, scrt, Alp12, CG4452, skl, otp, CG2211, galectin-RA, CG13087-RA, scb, Tina-1, ths-RA, atl, Dys, Kdm4B, wdb, EcR, snu, Mekk1, beta-Man, fabp,
CG43347, C15, chic, larp, fas, grh, smid, CG15269, lbl, Pax-RF, Trf2, tx, Cyp6v1, C3G, ph-d, dmrt99B, Chc, CG42671, Phs, CG43333, vvl, Dic1, Fatp3, nolo, unc-13-RC,
Dysb, LanB2, tmod, Thor, crc, tapas, CG9784, RhoL, Hr51, Rift, Naprt, Abd-B, Hnf4, CG4393, E2f1, Gycalpha99B, bbg-RC, spi, CG14304, skd, Sb, Galphaf, CG11076, Cals, CG12605,
CG13204, CG42709, GstT4, wdp, CG2765, CG7896, lig, CG15431, unc-13, CG10934, CG14989, CG9003, CG4586, Trl, Snoo, ATP8B, CG1273, mnd, Ufd1, CG3770, hkb, CG10657, Lpin, Xrp1, Nek2,
Elp6, 14-3-3zeta, Asator, Gdh, CG46491, CG12531, CG12395, kay, brat, CG42516, Cap-G, CG15639, CG14656-RA, Sfp26Ad, Spn27A, eRF3, Trx2, dnr1, IleRS, E(spl)mdelta-HLH, Piezo, DnaJ-H, CG13917, mura-RC, Spn42Da,
GluProRS, sd, nkd, Btk, Tis11, run, imd, CG42402-RA, RapGAP1, Skel, Pgk, rho-6, Hph, Mnt, pdm3, wit, rho-6-RB, CG34398, jbug, IP3K1, Ndae1, Kr, Hr4, knon, kis-RA,
salm, danr, Optix, l(3)82Fd-RM, Ir-RC, Sam-S, kcc, shn-RC, stv, Pax, shot, tin, tup, BcDNA.GH02712, blo, CG42747, Phf7, fz2, CG17646, CG32264-RB, Nost, CG8034, capricious-like, CG31619-RB, ey,
tai-RA, CG30089, CG32645, CG5861, zf30C, Ets65A, Hr3, bves, Dfd, ATPsynbeta, unpg, Zasp52, cnc, Gyg, tna-RB, hwt, CHES-1-like-RA, Myd88, Vps33B, Zyx, CG15894, CG33691-RB, CG10479, gcm2, Abca3,
Sin3A, Ets98B, wun, Argk1, apolpp, CG12730, CG33947, did, dikar, CG31522, CG46318, CG7900, stwl, CG10005, Sema2a, Synj, CG7829, DnaJ-H-RB, CG7102, tai, mbl, enc, CycE, Trp1-RB, slp1,
pwn, CG32793-RA, eya, CG14502, LpR2, fry, ptc, nebu, CG15803-RA, Pbp49, erm, CG5805, cpo, GstD1, CG4267, fax, ps-RK, hbs, Moe, CG42322, MsrA, caup, Tob, Dll, tal-1A,
yin, Glut1, beat-VII-RD, Cyp4e2, shakB, Ts, CG3349, Chsy, Tmtc3, E(spl)m7-HLH, Msr-110, CG17328, Vsx2, KrT95D, Src42A, Sgsh, CG18507, CG10570, cad, Cad96Ca, Ude, corn, Bacc, CG42389-RG, Nep3,
CG17838-RE, CG7231, CG42321-RH, CG17121, 18w, Tlk, mgl, BcDNA.GH06717, CG13654, Eip93F, CG12531-RA, Sema5c, Kank, drm, CG14301, CG42507, CG17211, CG15803, Cdc37, Dmtn, Syn, Con, D2hgdh, dpy, Traf4,
Ae2, CG9480, DNApol-epsilon, DNApol-epsilon-RA, Fit1, ham, Hs3st-A, CG11658, a6, CG12290, DopEcR, rtv, CG12581-RA, spri, fne, Indy, nej, Abp1, RhoGAP18B-RD, Nlg4, sm, eRF1, Cda4, Hem, gish, bip2-RA,
rgn, hth, Hmgs, bark, rhea-RA, Dlic, CG14118, Targ2, ftz-f1, E(spl)m3-HLH, Rtnl1-RD, aralar1, wde, mRpS6, Rack1, mtd, Oatp74D, trv, rudhira, ovo, CG44245, Sfxn1-3, jvl, Hsp26, CG42748,
comm, Inx2, peb, tmod-RC, Pvf1, PGRP-LA, fuss, CG42402, GstE8, toy, scrib, KP78a, Glyat, nub, CG11085, CG13168, en, HPS4, Bicra, koko-RF, babos, Plp, Rcd2, Drgx, CG16936-RA,
Vha16-1, Mcr, inaF-D, dve, ced-6, CG4199, bbg, GstE3, Toll-9-RA, foxo, esg, Syx5, Sesn, CG6398, CG11367, l(3)neo38, disco, CG31038-RC, PGRP-LE, CalpA, Klp67A, Abcd3, retn, Spn43Aa, Dr,
yuri, sc, mura, Hsp22, par-1, slou, Lk6, side-III, cysu, CG13252, Gadd45, CG14995, CG32793, CrebB, CG17786, CG33144, E23, kni, CG6333, opa, CG32264, soti, CG7675, sas, futsch,
CBP, lola, CrebA, Dyro, Rdh, ph-d-RB, CG33171-RE, E5, cher, mlt, Orct2, CG32813, CG34022-RA, mld-RA, tna, Glycogenin-RB, CG10283-RB, GstD9-RA, Rdh1, stan, CG17267, CG5151, CG6497, ths, pico,
FASN1, CG6891, pdm2, CG6329, CG32813-RC, CG13326, nahoda-RB, sif, hbt, Cypl, BNIP3, tal-AA, CG14995-RD, CG15432, CAHbeta, CG32115, CG12075, rost, inv, Psc, Dmel\CG30456, CG43689, Trp1, Dsp1, AGO1,
boi, sprt, fus, mol, l(2)03659, Drep3, tj-RB, CG16956-RA, Ldh, RnpS1, Np, Mettl3, qtc, twi, Eip74EF, lbe, CG46314, CG1146, pgant11, mRpS21, insb, CG43116, Antp, unc-4, CG17735-RB,
mys, Vha68-2, CG13928, CG12128, gro, CG13085, smp-30, ihog, neur, RhoGAPp190, wgn, rn, edl, gsb, CG46310, tey, btsz, zormin, CG5946, CG14185-RA, fz, mor, CG31287-RA, CG15628, CG9921,
Poxm, H15, CG12605-RC, CG18547, REPTOR, CG42402-RC, mars, PRL-1, CG11049-RE, CG13101, NFAT, CG9114, CG34033-RA, IntS6, MESR4-RB, CG42784, CG17321, bru-3-RA, CG1888, ash2, CG13875, Dpp10, croc, PsGEF, Irk1,
CG42450, Syp, jing, mld, Ent1, CG2875, MESR4, PP2A-B'-RK, Ets21C, RyR, CG14132, Paics, alpha-Man-Ia, CG7985, CG12708, CG17754-RA, wor, HDAC6-RB, CG10517, Rac2, lz, CG32369, Tdg, RanBPM, bol,
ko, CG7408, PH4alphaEFB, knrl, Mrp5, Galt, Kdm2, eIF4E1, CG15784, Nup205, fd59A, ACSL1, CG12768, scyl, Vha100-2, CG3788, B-H1, trn-RA, CG9171, CG1910, CG11776-RA, cora, CG3961, dar1, hid,
Arc2, osp, eIF4A, Kal1, CG32813-RE, pum, CG2930, oc, Tm1, CG11034, CG33056-RE, CG14478, Amph, CG11825, sea, CG7386, CG43980, hb, mrt, CG8001, Grip, RpLP2, nAChRalpha5, CG12224, ps,
LysX, RpL10Ab, CG17838-RF, by, Fmr1, CG12402, Ppa, CG32955, tkv-RC, CG17124, CG32782-RC, dnc, Thd1-RA, tara, abd-A, MP1, X11Lbeta, CG30492-RE, nero, rdgB, CG13046, CG31998, Ggamma30A, mspo, CG3097,
CG33941, tutl, Fer3, SMSr, Ptpmeg2, neo, numb, CG10543-RC, rdgA, Oscillin, eg, nw, CG15019, CG4467, kirre, CG15236, gsb-n, kis-RC, CG10365, mthl5, Nup98-96, CG10433, CG11145-RA, rdx, CG3164,
CG34352-RA, Dhit, mamo, CG5953, CG8419, shn, Cad86C, Gp150-RC, ogre, Droj2, unc-13-RB, bun, RpL18A, a, noc, CG45218, raw, Rbp9, jim, lawc, CG10512, HDAC6, raskol, Iyd, EndoU,
tal-2A, Six4-RB, Mgstl-RA, Sp1, CG5493, CG32264-RF, Vps39, Toll-7, fru, Fer1HCH, Gbs-70E, tacc, c11.1, FER, Fum1, MYPT-75D, C1GalTA, jog-RB, Diap1, red, wnd, CG31292-RA, Sarm, Pu, pot,
Su(z)2, CG13631, kirre-RA, CG42674, kn, Hey, sqz, rhea, mam, betaTub60D, bab2, Fbxl7, Ten-a, Atu, Pino, UbcE2H, CG45071, Dscam3, Teh1, Sema1a, l(3)82Fd-RB, CG31121, l(3)82Fd-RN, Ilp8, mnd-RE,
Myo10A
